# accelerated hair follicle regression

Organism: Mus musculus
Source: Mouse Genome Informatics, Mammalian Phenotype annotations of single-gene genotypes

earlier onset of catagen phase during the cyclic transformation of the hair follicle

Genes whose perturbation gives this phenotype (4):
- Gfra1 (glial cell line derived neurotrophic factor family receptor alpha 1): Gfra1<tm1Jmi>/Gfra1<+> PMID:10702420
- Esr2 (estrogen receptor 2 (beta)): Esr2<tm1Unc>/Esr2<tm1Unc> PMID:15591132
- Gfra2 (glial cell line derived neurotrophic factor family receptor alpha 2): Gfra2<tm1Msa>/Gfra2<tm1Msa> PMID:10069331; Gfra2<tm1Msa>/Gfra2<tm1Msa> PMID:10702420
- Sgk3 (serum/glucocorticoid regulated kinase 3): Sgk3<fz-ica>/Sgk3<fz-ica> PMID:16026577; Sgk3<tm1Okad>/Sgk3<tm1Okad> PMID:16103225

Identifier: MP:0000392
Parent terms: is a abnormal hair follicle regression
